# epiboly involved in wound healing

Organism: Homo sapiens
Source: Harmonizome dataset GO Biological Process Annotations 2025
Set type: biological process
Association: gene-biological process associations from curated gene annotations
Measurement: association by literature curation

Genes (15):
ARHGAP35, CARMIL2, CD151, CD44, CEACAM1, DDR1, FLNA, MRTFA, PDCD10, PDPN, RHOA, RHOC, TMEFF2, TOR1A, TOX4

Link: http://amigo.geneontology.org/amigo/term/GO:0090505
